Kaposi sarcoma-associated herpesvirus infection (part 1 of 2)
Homo sapiens, miEAA, KEGG mature

microRNAs (1999):
hsa-miR-6880-5p, hsa-miR-302d-3p, hsa-miR-4324, hsa-miR-5094, hsa-miR-585-3p, hsa-miR-6072, hsa-miR-1915-5p, hsa-miR-5003-3p, hsa-miR-3191-3p, hsa-miR-6762-3p, hsa-miR-6883-5p, hsa-miR-3202, hsa-miR-514a-5p, hsa-miR-6085, hsa-miR-4482-5p, hsa-miR-142-3p, hsa-miR-3646, hsa-miR-3935, hsa-let-7f-5p, hsa-miR-4639-5p, hsa-miR-5001-5p, hsa-miR-3614-5p, hsa-miR-4530, hsa-miR-4651, hsa-miR-4753-5p,
hsa-miR-383-3p, hsa-miR-372-5p, hsa-miR-6801-5p, hsa-miR-199b-5p, hsa-miR-5587-5p, hsa-miR-4799-3p, hsa-miR-8081, hsa-miR-431-5p, hsa-miR-205-3p, hsa-miR-127-5p, hsa-miR-6125, hsa-miR-8077, hsa-miR-4430, hsa-miR-6756-3p, hsa-miR-374b-3p, hsa-miR-1227-3p, hsa-miR-3941, hsa-miR-501-5p, hsa-miR-4704-5p, hsa-miR-3151-3p, hsa-miR-2116-3p, hsa-miR-4495, hsa-miR-548c-5p, hsa-miR-10a-3p, hsa-miR-4726-5p,
hsa-miR-2682-5p, hsa-miR-548ay-5p, hsa-miR-3692-5p, hsa-miR-3162-5p, hsa-miR-1911-3p, hsa-miR-3160-3p, hsa-miR-2278, hsa-miR-31-5p, hsa-miR-556-5p, hsa-miR-3194-5p, hsa-miR-381-3p, hsa-miR-548am-5p, hsa-miR-628-5p, hsa-miR-711, hsa-miR-578, hsa-miR-3942-5p, hsa-miR-4802-3p, hsa-miR-8054, hsa-miR-4732-3p, hsa-miR-591, hsa-miR-548bb-3p, hsa-miR-6856-5p, hsa-miR-4488, hsa-miR-571, hsa-miR-450b-5p,
hsa-miR-1306-5p, hsa-miR-3622b-5p, hsa-miR-676-3p, hsa-miR-1225-3p, hsa-miR-3138, hsa-miR-3972, hsa-miR-548as-3p, hsa-miR-125b-1-3p, hsa-miR-198, hsa-miR-3177-5p, hsa-miR-1228-3p, hsa-miR-539-3p, hsa-miR-3127-3p, hsa-miR-758-5p, hsa-miR-4426, hsa-miR-134-5p, hsa-miR-138-1-3p, hsa-miR-451b, hsa-miR-1202, hsa-miR-6501-5p, hsa-miR-4667-3p, hsa-miR-3164, hsa-miR-149-3p, hsa-let-7b-5p, hsa-miR-6769b-3p,
hsa-miR-128-1-5p, hsa-miR-320e, hsa-miR-892b, hsa-miR-301b-5p, hsa-miR-582-5p, hsa-miR-628-3p, hsa-miR-6499-3p, hsa-miR-3169, hsa-miR-6721-5p, hsa-miR-6804-5p, hsa-miR-197-3p, hsa-miR-548a-3p, hsa-miR-6823-5p, hsa-miR-503-3p, hsa-miR-4717-3p, hsa-miR-4441, hsa-miR-7151-5p, hsa-miR-193a-3p, hsa-miR-6769a-5p, hsa-miR-3692-3p, hsa-miR-4458, hsa-miR-6852-5p, hsa-miR-382-3p, hsa-miR-6818-3p, hsa-miR-5007-5p,
hsa-miR-1249-5p, hsa-miR-376b-5p, hsa-miR-6778-3p, hsa-miR-4774-3p, hsa-miR-6744-3p, hsa-miR-1909-3p, hsa-miR-6742-3p, hsa-miR-342-3p, hsa-miR-3529-3p, hsa-miR-224-5p, hsa-miR-7114-3p, hsa-miR-1908-5p, hsa-miR-3909, hsa-miR-564, hsa-miR-6893-3p, hsa-miR-548aq-5p, hsa-miR-585-5p, hsa-miR-452-5p, hsa-miR-5589-3p, hsa-miR-4668-5p, hsa-miR-4420, hsa-miR-27a-3p, hsa-miR-6847-5p, hsa-miR-7111-3p, hsa-miR-7152-5p,
hsa-miR-142-5p, hsa-miR-6079, hsa-miR-4728-5p, hsa-miR-548i, hsa-miR-6849-3p, hsa-miR-6742-5p, hsa-miR-3916, hsa-miR-135b-5p, hsa-miR-6812-3p, hsa-miR-412-3p, hsa-miR-6816-5p, hsa-miR-365a-3p, hsa-miR-6745, hsa-miR-3119, hsa-miR-3650, hsa-miR-148b-5p, hsa-miR-548l, hsa-miR-4677-3p, hsa-miR-6735-3p, hsa-miR-7154-5p, hsa-miR-3117-3p, hsa-miR-2861, hsa-miR-1234-3p, hsa-miR-6891-3p, hsa-miR-3162-3p,
hsa-miR-548y, hsa-miR-874-5p, hsa-miR-4746-3p, hsa-miR-548av-5p, hsa-miR-629-3p, hsa-miR-4510, hsa-miR-326, hsa-miR-501-3p, hsa-miR-625-5p, hsa-miR-3123, hsa-miR-6827-5p, hsa-miR-652-3p, hsa-miR-718, hsa-miR-4772-3p, hsa-miR-6856-3p, hsa-miR-708-3p, hsa-miR-6740-5p, hsa-miR-6511a-5p, hsa-miR-4748, hsa-miR-1224-3p, hsa-miR-5685, hsa-miR-7157-5p, hsa-miR-4283, hsa-miR-7975, hsa-miR-1304-5p,
hsa-miR-6510-5p, hsa-miR-2276-3p, hsa-let-7f-1-3p, hsa-miR-4684-5p, hsa-miR-19b-1-5p, hsa-miR-369-3p, hsa-miR-3150b-3p, hsa-miR-191-5p, hsa-miR-211-3p, hsa-miR-548d-3p, hsa-miR-208b-3p, hsa-miR-3662, hsa-miR-324-5p, hsa-miR-7158-5p, hsa-miR-4267, hsa-miR-5009-3p, hsa-miR-6832-3p, hsa-miR-155-3p, hsa-miR-548z, hsa-miR-660-3p, hsa-miR-192-3p, hsa-miR-5702, hsa-miR-4742-3p, hsa-miR-3605-5p, hsa-miR-4695-5p,
hsa-miR-4428, hsa-miR-3929, hsa-miR-4525, hsa-miR-548g-5p, hsa-miR-570-3p, hsa-miR-890, hsa-miR-665, hsa-miR-181d-3p, hsa-miR-3157-5p, hsa-miR-6840-3p, hsa-miR-4481, hsa-miR-1256, hsa-miR-6787-3p, hsa-miR-593-3p, hsa-miR-3157-3p, hsa-miR-6507-5p, hsa-miR-6831-5p, hsa-miR-3144-3p, hsa-miR-3671, hsa-miR-548p, hsa-miR-4695-3p, hsa-miR-4763-3p, hsa-miR-30c-1-3p, hsa-miR-361-3p, hsa-miR-548ae-5p,
hsa-miR-3125, hsa-miR-548az-5p, hsa-miR-4276, hsa-miR-4719, hsa-miR-6507-3p, hsa-miR-4738-5p, hsa-miR-4668-3p, hsa-miR-29b-1-5p, hsa-miR-6852-3p, hsa-miR-195-5p, hsa-miR-509-3p, hsa-miR-4685-5p, hsa-miR-6789-3p, hsa-miR-8069, hsa-miR-1827, hsa-miR-4660, hsa-miR-203a-3p, hsa-miR-1207-5p, hsa-miR-1257, hsa-miR-4329, hsa-miR-4292, hsa-miR-583, hsa-miR-3682-5p, hsa-miR-323a-3p, hsa-miR-6873-3p,
hsa-miR-3689b-5p, hsa-miR-4522, hsa-miR-376c-5p, hsa-miR-4487, hsa-miR-3617-5p, hsa-miR-4644, hsa-miR-493-5p, hsa-miR-3182, hsa-miR-208a-3p, hsa-miR-3691-5p, hsa-miR-4665-5p, hsa-miR-363-3p, hsa-miR-4766-3p, hsa-miR-574-5p, hsa-miR-626, hsa-miR-770-5p, hsa-miR-1915-3p, hsa-miR-425-3p, hsa-miR-550a-3p, hsa-miR-1307-3p, hsa-miR-3192-3p, hsa-miR-6786-5p, hsa-miR-4708-5p, hsa-miR-1293, hsa-miR-518f-5p,
hsa-miR-4447, hsa-miR-4453, hsa-miR-4456, hsa-miR-3689d, hsa-miR-6763-5p, hsa-miR-539-5p, hsa-miR-874-3p, hsa-miR-3679-3p, hsa-miR-1248, hsa-miR-3940-5p, hsa-miR-202-5p, hsa-miR-199b-3p, hsa-miR-29b-2-5p, hsa-miR-6765-3p, hsa-miR-4317, hsa-miR-6867-5p, hsa-miR-6843-3p, hsa-miR-6735-5p, hsa-miR-99b-5p, hsa-miR-4477b, hsa-miR-6797-5p, hsa-miR-1914-3p, hsa-miR-8065, hsa-miR-2467-3p, hsa-miR-650,
hsa-miR-4468, hsa-miR-365b-3p, hsa-miR-511-3p, hsa-miR-1255a, hsa-miR-4773, hsa-miR-640, hsa-miR-4768-3p, hsa-miR-4641, hsa-miR-7843-3p, hsa-miR-6769a-3p, hsa-miR-3156-3p, hsa-miR-1185-2-3p, hsa-miR-586, hsa-miR-557, hsa-miR-216b-3p, hsa-miR-6797-3p, hsa-miR-3121-5p, hsa-miR-4662a-3p, hsa-miR-219a-1-3p, hsa-miR-221-5p, hsa-miR-4750-3p, hsa-miR-4493, hsa-miR-7515, hsa-miR-5587-3p, hsa-miR-1285-5p,
hsa-miR-221-3p, hsa-miR-373-5p, hsa-miR-216b-5p, hsa-miR-378c, hsa-miR-3160-5p, hsa-miR-4753-3p, hsa-miR-211-5p, hsa-miR-4635, hsa-miR-34a-5p, hsa-miR-5195-3p, hsa-miR-4465, hsa-miR-4259, hsa-miR-490-3p, hsa-miR-8073, hsa-miR-8078, hsa-miR-7150, hsa-miR-16-1-3p, hsa-miR-122b-3p, hsa-miR-378j, hsa-miR-2355-5p, hsa-miR-7106-5p, hsa-miR-3920, hsa-miR-3613-5p, hsa-miR-4735-5p, hsa-miR-4482-3p,
hsa-miR-5091, hsa-miR-30d-5p, hsa-miR-518c-5p, hsa-miR-196b-5p, hsa-miR-5011-5p, hsa-miR-4524a-3p, hsa-miR-5189-5p, hsa-miR-3180, hsa-miR-548aj-3p, hsa-let-7f-2-3p, hsa-miR-187-3p, hsa-miR-190b-5p, hsa-miR-4288, hsa-miR-6768-3p, hsa-miR-572, hsa-miR-664b-3p, hsa-miR-6816-3p, hsa-miR-4801, hsa-miR-4263, hsa-miR-5047, hsa-miR-5193, hsa-miR-4693-3p, hsa-miR-4279, hsa-miR-1305, hsa-miR-223-3p,
hsa-miR-7845-5p, hsa-miR-6505-5p, hsa-miR-6895-5p, hsa-miR-760, hsa-miR-548ah-3p, hsa-miR-4736, hsa-miR-3714, hsa-miR-6832-5p, hsa-miR-3911, hsa-miR-6822-5p, hsa-miR-4518, hsa-miR-1265, hsa-miR-1324, hsa-miR-454-5p, hsa-miR-503-5p, hsa-miR-30d-3p, hsa-miR-3617-3p, hsa-miR-1290, hsa-miR-130b-3p, hsa-miR-6875-5p, hsa-miR-378i, hsa-miR-552-3p, hsa-miR-1200, hsa-miR-217-5p, hsa-miR-378e,
hsa-miR-3927-3p, hsa-miR-548j-3p, hsa-miR-1296-3p, hsa-miR-6501-3p, hsa-miR-4301, hsa-miR-4271, hsa-miR-3919, hsa-miR-147a, hsa-miR-3666, hsa-miR-1268a, hsa-miR-3158-5p, hsa-miR-4498, hsa-miR-6780a-3p, hsa-miR-223-5p, hsa-miR-5581-5p, hsa-miR-4469, hsa-let-7g-5p, hsa-miR-106a-3p, hsa-miR-887-5p, hsa-miR-5706, hsa-miR-4707-5p, hsa-miR-381-5p, hsa-miR-21-3p, hsa-miR-7159-5p, hsa-miR-4418,
hsa-miR-1260b, hsa-miR-4740-3p, hsa-miR-302e, hsa-miR-222-3p, hsa-miR-297, hsa-miR-744-5p, hsa-miR-548e-5p, hsa-miR-30c-2-3p, hsa-miR-877-5p, hsa-miR-1272, hsa-miR-491-3p, hsa-miR-335-3p, hsa-miR-4686, hsa-miR-7158-3p, hsa-miR-192-5p, hsa-miR-301a-5p, hsa-miR-4304, hsa-miR-6716-3p, hsa-miR-203b-3p, hsa-miR-455-5p, hsa-miR-541-5p, hsa-miR-328-5p, hsa-miR-6807-3p, hsa-miR-20a-5p, hsa-miR-6083,
hsa-miR-101-5p, hsa-miR-670-5p, hsa-miR-548au-3p, hsa-miR-7843-5p, hsa-miR-513c-3p, hsa-miR-6867-3p, hsa-miR-25-3p, hsa-miR-657, hsa-miR-6774-5p, hsa-miR-1252-5p, hsa-miR-9-3p, hsa-miR-6731-5p, hsa-miR-125a-3p, hsa-miR-7110-5p, hsa-miR-129-1-3p, hsa-miR-516b-5p, hsa-miR-6846-5p, hsa-miR-634, hsa-miR-5089-5p, hsa-miR-6813-5p, hsa-miR-499b-3p, hsa-miR-129-5p, hsa-miR-520h, hsa-miR-4777-5p, hsa-miR-144-3p,
hsa-miR-6770-5p, hsa-miR-130b-5p, hsa-miR-5588-5p, hsa-miR-637, hsa-miR-5003-5p, hsa-miR-6872-3p, hsa-miR-668-3p, hsa-miR-6814-5p, hsa-miR-7114-5p, hsa-miR-520c-5p, hsa-miR-1537-5p, hsa-miR-23b-5p, hsa-miR-4639-3p, hsa-miR-6870-5p, hsa-miR-4780, hsa-miR-645, hsa-miR-4299, hsa-miR-372-3p, hsa-miR-4473, hsa-miR-1250-3p, hsa-let-7i-5p, hsa-miR-5694, hsa-miR-6825-5p, hsa-miR-519d-5p, hsa-miR-1267,
hsa-miR-302a-5p, hsa-miR-183-3p, hsa-miR-548ap-5p, hsa-miR-767-3p, hsa-miR-29a-5p, hsa-miR-188-3p, hsa-miR-1199-3p, hsa-miR-485-3p, hsa-miR-3659, hsa-miR-7160-3p, hsa-miR-6760-5p, hsa-miR-6733-5p, hsa-miR-3074-5p, hsa-miR-1208, hsa-miR-4633-3p, hsa-miR-193b-5p, hsa-miR-7161-5p, hsa-miR-4433a-3p, hsa-miR-6748-5p, hsa-miR-5586-5p, hsa-miR-526b-3p, hsa-miR-1279, hsa-miR-194-5p, hsa-miR-154-3p, hsa-miR-4677-5p,
hsa-miR-299-5p, hsa-miR-506-3p, hsa-miR-520c-3p, hsa-miR-5197-3p, hsa-miR-5000-5p, hsa-miR-6871-5p, hsa-miR-7856-5p, hsa-miR-9500, hsa-miR-219a-2-3p, hsa-miR-4769-3p, hsa-miR-4439, hsa-miR-3144-5p, hsa-miR-6798-5p, hsa-miR-32-5p, hsa-miR-515-3p, hsa-miR-4759, hsa-miR-3689a-3p, hsa-miR-6761-5p, hsa-miR-6892-3p, hsa-miR-663a, hsa-miR-3183, hsa-miR-8485, hsa-miR-8085, hsa-miR-4699-3p, hsa-miR-4680-3p,
hsa-miR-4758-5p, hsa-miR-365b-5p, hsa-miR-423-3p, hsa-miR-655-3p, hsa-miR-4737, hsa-miR-644a, hsa-miR-346, hsa-miR-6837-5p, hsa-miR-624-5p, hsa-miR-4647, hsa-miR-6835-3p, hsa-miR-181a-2-3p, hsa-miR-766-5p, hsa-miR-581, hsa-miR-520f-5p, hsa-miR-527, hsa-miR-152-3p, hsa-miR-422a, hsa-miR-30b-5p, hsa-miR-548ag, hsa-miR-612, hsa-miR-4697-5p, hsa-miR-492, hsa-miR-301b-3p, hsa-miR-6890-3p,
hsa-miR-6716-5p, hsa-miR-4765, hsa-miR-4703-5p, hsa-miR-4490, hsa-miR-184, hsa-miR-2110, hsa-miR-888-5p, hsa-miR-214-3p, hsa-miR-1276, hsa-miR-1268b, hsa-miR-660-5p, hsa-miR-409-3p, hsa-miR-374c-5p, hsa-miR-548f-5p, hsa-miR-2054, hsa-miR-6795-5p, hsa-miR-6503-5p, hsa-miR-4526, hsa-miR-762, hsa-miR-448, hsa-miR-4752, hsa-miR-4499, hsa-miR-4774-5p, hsa-miR-222-5p, hsa-miR-4451,
hsa-miR-4265, hsa-miR-5591-5p, hsa-miR-548ar-5p, hsa-miR-181b-5p, hsa-miR-563, hsa-miR-6815-3p, hsa-miR-4531, hsa-miR-330-3p, hsa-miR-4723-5p, hsa-miR-764, hsa-miR-3918, hsa-miR-127-3p, hsa-miR-486-3p, hsa-miR-7703, hsa-miR-218-5p, hsa-miR-6503-3p, hsa-miR-99a-5p, hsa-miR-95-5p, hsa-miR-4690-3p, hsa-miR-6513-3p, hsa-miR-1261, hsa-miR-4652-3p, hsa-miR-1285-3p, hsa-miR-541-3p, hsa-miR-6766-5p,
hsa-miR-27a-5p, hsa-miR-4725-5p, hsa-miR-31-3p, hsa-miR-3178, hsa-miR-892a, hsa-miR-561-5p, hsa-miR-4326, hsa-miR-152-5p, hsa-miR-320c, hsa-miR-548aj-5p, hsa-miR-3140-5p, hsa-miR-1273h-3p, hsa-miR-651-5p, hsa-miR-4757-5p, hsa-miR-6886-3p, hsa-miR-4328, hsa-miR-6727-3p, hsa-miR-3649, hsa-miR-4254, hsa-miR-497-5p, hsa-miR-623, hsa-miR-29c-3p, hsa-miR-4789-5p, hsa-miR-4797-5p, hsa-miR-298,
hsa-miR-3606-3p, hsa-miR-6764-5p, hsa-miR-379-3p, hsa-miR-483-5p, hsa-miR-190a-5p, hsa-miR-514b-3p, hsa-miR-323a-5p, hsa-miR-4722-3p, hsa-miR-4790-3p, hsa-miR-7110-3p, hsa-miR-4659a-3p, hsa-miR-6090, hsa-miR-335-5p, hsa-miR-133a-3p, hsa-miR-4656, hsa-miR-4803, hsa-miR-619-3p, hsa-miR-5572, hsa-miR-7111-5p, hsa-miR-4682, hsa-miR-6720-5p, hsa-miR-6728-3p, hsa-miR-122b-5p, hsa-miR-532-5p, hsa-miR-6508-3p,
hsa-miR-6747-5p, hsa-miR-4688, hsa-miR-194-3p, hsa-miR-182-5p, hsa-miR-6864-3p, hsa-miR-4649-5p, hsa-miR-124-5p, hsa-miR-4645-3p, hsa-miR-6859-5p, hsa-miR-495-5p, hsa-miR-6734-5p, hsa-miR-6862-5p, hsa-miR-937-5p, hsa-miR-6752-3p, hsa-miR-128-3p, hsa-miR-6499-5p, hsa-miR-34b-3p, hsa-miR-98-5p, hsa-miR-92a-1-5p, hsa-miR-548j-5p, hsa-miR-1237-5p, hsa-miR-143-5p, hsa-miR-4308, hsa-miR-6851-3p, hsa-miR-331-3p,
hsa-miR-4710, hsa-miR-4739, hsa-miR-6510-3p, hsa-miR-100-5p, hsa-miR-487a-3p, hsa-miR-6726-3p, hsa-miR-7107-3p, hsa-miR-1972, hsa-miR-8083, hsa-miR-1297, hsa-miR-6841-3p, hsa-miR-4714-5p, hsa-miR-876-5p, hsa-miR-548b-5p, hsa-miR-4330, hsa-miR-6777-5p, hsa-miR-4771, hsa-miR-7847-3p, hsa-miR-5591-3p, hsa-miR-621, hsa-miR-6783-3p, hsa-miR-6806-3p, hsa-miR-6726-5p, hsa-miR-4678, hsa-miR-342-5p,
hsa-miR-548as-5p, hsa-miR-6746-5p, hsa-miR-98-3p, hsa-miR-4671-5p, hsa-miR-942-5p, hsa-miR-6736-3p, hsa-miR-4685-3p, hsa-miR-3665, hsa-miR-4662b, hsa-miR-576-3p, hsa-miR-580-5p, hsa-miR-517-5p, hsa-miR-3678-3p, hsa-miR-548o-5p, hsa-miR-216a-3p, hsa-miR-6780b-3p, hsa-miR-6753-3p, hsa-miR-3907, hsa-miR-3187-5p, hsa-miR-141-5p, hsa-miR-4454, hsa-miR-181b-3p, hsa-miR-6875-3p, hsa-miR-4762-5p, hsa-miR-3196,
hsa-miR-4280, hsa-miR-3133, hsa-miR-4796-3p, hsa-miR-6794-3p, hsa-miR-6883-3p, hsa-miR-199a-5p, hsa-miR-200c-5p, hsa-miR-1295b-3p, hsa-miR-6857-5p, hsa-miR-3663-5p, hsa-miR-935, hsa-miR-1229-3p, hsa-miR-183-5p, hsa-miR-4666a-5p, hsa-miR-548v, hsa-miR-33b-5p, hsa-miR-1207-3p, hsa-miR-3689c, hsa-miR-25-5p, hsa-miR-20b-5p, hsa-miR-548aq-3p, hsa-miR-548n, hsa-miR-1911-5p, hsa-miR-6893-5p, hsa-miR-4645-5p,
hsa-miR-561-3p, hsa-miR-365a-5p, hsa-miR-6888-3p, hsa-miR-101-3p, hsa-miR-6516-5p, hsa-miR-4519, hsa-miR-125b-5p, hsa-miR-487b-3p, hsa-miR-32-3p, hsa-miR-502-3p, hsa-miR-4284, hsa-miR-3192-5p, hsa-miR-6894-5p, hsa-miR-4761-5p, hsa-miR-6835-5p, hsa-miR-205-5p, hsa-miR-653-5p, hsa-miR-5692a, hsa-miR-6790-3p, hsa-miR-6868-5p, hsa-miR-6750-5p, hsa-miR-507, hsa-miR-132-3p, hsa-miR-4643, hsa-miR-4425,
hsa-miR-6722-3p, hsa-miR-499a-5p, hsa-miR-103a-3p, hsa-miR-548h-5p, hsa-miR-455-3p, hsa-miR-489-3p, hsa-miR-548w, hsa-miR-181a-5p, hsa-miR-1910-5p, hsa-miR-3161, hsa-miR-95-3p, hsa-miR-6829-3p, hsa-miR-548s, hsa-miR-3118, hsa-miR-6831-3p, hsa-miR-500a-3p, hsa-miR-6754-3p, hsa-miR-514b-5p, hsa-miR-92b-5p, hsa-miR-151a-5p, hsa-miR-6800-3p, hsa-miR-6833-3p, hsa-miR-4733-3p, hsa-miR-1587, hsa-miR-6077,
hsa-miR-5093, hsa-miR-3122, hsa-miR-1178-3p, hsa-miR-329-3p, hsa-miR-555, hsa-miR-410-3p, hsa-miR-122-5p, hsa-miR-6806-5p, hsa-miR-130a-3p, hsa-miR-6729-3p, hsa-miR-5001-3p, hsa-miR-4314, hsa-miR-15b-5p, hsa-miR-4516, hsa-miR-4720-5p, hsa-miR-6781-3p, hsa-miR-484, hsa-miR-4694-3p, hsa-miR-523-5p, hsa-miR-4455, hsa-miR-3691-3p, hsa-miR-26a-1-3p, hsa-miR-6881-3p, hsa-miR-3156-5p, hsa-miR-3126-5p,
hsa-miR-3188, hsa-miR-454-3p, hsa-miR-520a-5p, hsa-miR-5683, hsa-miR-148a-5p, hsa-miR-1266-3p, hsa-miR-508-5p, hsa-miR-5585-3p, hsa-miR-19b-3p, hsa-miR-4294, hsa-miR-6803-3p, hsa-miR-5088-3p, hsa-miR-5699-5p, hsa-miR-6511b-5p, hsa-miR-4778-3p, hsa-miR-378h, hsa-miR-6763-3p, hsa-miR-6836-5p, hsa-miR-6833-5p, hsa-miR-3185, hsa-miR-449a, hsa-miR-4731-3p, hsa-miR-138-2-3p, hsa-miR-6765-5p, hsa-miR-1260a,
hsa-miR-6830-5p, hsa-miR-4318, hsa-miR-5583-3p, hsa-miR-323b-3p, hsa-miR-4264, hsa-miR-3135b, hsa-miR-3928-5p, hsa-miR-302c-3p, hsa-miR-8074, hsa-miR-3664-3p, hsa-miR-6132, hsa-miR-5703, hsa-miR-3150a-3p, hsa-miR-548ah-5p, hsa-miR-5581-3p, hsa-miR-7151-3p, hsa-miR-4756-5p, hsa-miR-4504, hsa-miR-30b-3p, hsa-miR-6769b-5p, hsa-miR-4289, hsa-miR-545-3p, hsa-miR-6764-3p, hsa-miR-891b, hsa-miR-208b-5p,
hsa-let-7g-3p, hsa-miR-3170, hsa-miR-4434, hsa-miR-374a-5p, hsa-miR-2355-3p, hsa-miR-423-5p, hsa-miR-4740-5p, hsa-miR-1283, hsa-miR-3620-5p, hsa-miR-338-5p, hsa-miR-548ak, hsa-miR-3620-3p, hsa-miR-451a, hsa-let-7a-5p, hsa-miR-651-3p, hsa-miR-424-5p, hsa-miR-892c-5p, hsa-miR-548t-5p, hsa-miR-22-3p, hsa-miR-4260, hsa-miR-4725-3p, hsa-miR-6869-5p, hsa-miR-376b-3p, hsa-miR-6786-3p, hsa-miR-3938,
hsa-miR-30a-3p, hsa-miR-4653-3p, hsa-miR-4698, hsa-miR-18a-5p, hsa-miR-140-3p, hsa-miR-338-3p, hsa-miR-3613-3p, hsa-miR-3622a-3p, hsa-miR-598-3p, hsa-miR-802, hsa-miR-6757-3p, hsa-miR-8068, hsa-miR-1181, hsa-miR-4257, hsa-miR-5582-3p, hsa-miR-4435, hsa-miR-30e-3p, hsa-miR-670-3p, hsa-miR-361-5p, hsa-miR-7107-5p, hsa-miR-6129, hsa-miR-6760-3p, hsa-miR-548av-3p, hsa-miR-378b, hsa-miR-4452,
hsa-miR-6810-5p, hsa-miR-20b-3p, hsa-miR-767-5p, hsa-miR-502-5p, hsa-miR-922, hsa-miR-5704, hsa-miR-4691-3p, hsa-miR-4661-5p, hsa-miR-1238-5p, hsa-miR-6770-3p, hsa-miR-493-3p, hsa-miR-504-3p, hsa-miR-302c-5p, hsa-miR-23b-3p, hsa-miR-519a-3p, hsa-miR-1299, hsa-miR-1343-5p, hsa-miR-6809-3p, hsa-miR-18b-3p, hsa-miR-4491, hsa-miR-1913, hsa-miR-6853-5p, hsa-miR-3934-3p, hsa-miR-7152-3p, hsa-miR-766-3p
